Organism: Mus musculus (genes given as human orthologs)
Source: Harmonizome dataset MPO Gene-Phenotype Associations
Set type: phenotype
Association: gene-phenotype associations from phenotyping studies of knockout mice
Measurement: association by various assays depending on phenotype

Genes (35):
- ALMS1 (ALMS1 centrosome and basal body associated protein)
- BAG6 (BAG cochaperone 6)
- BCL2 (BCL2 apoptosis regulator)
- BCL2L11 (BCL2 like 11)
- C1QA (complement C1q A chain)
- CCNI (cyclin I)
- CRIM1 (cysteine rich transmembrane BMP regulator 1)
- DCN (decorin)
- FAS (Fas cell surface death receptor)
- FAT4 (FAT atypical cadherin 4)
- FGFRL1 (fibroblast growth factor receptor like 1)
- GLIS2 (GLIS family zinc finger 2)
- GSTZ1 (glutathione S-transferase zeta 1)
- HELLS (helicase, lymphoid specific)
- HMOX1 (heme oxygenase 1)
- HSPA1B (heat shock protein family A (Hsp70) member 1B)
- ITGA1 (integrin subunit alpha 1)
- LAMA5 (laminin subunit alpha 5)
- LGR4 (leucine rich repeat containing G protein-coupled receptor 4)
- LIN7C (lin-7 cell polarity scaffold C)
- LRRK2 (leucine rich repeat kinase 2)
- MAFB (MAF bZIP transcription factor B)
- NFAT5 (nuclear factor of activated T cells 5)
- NOS3 (nitric oxide synthase 3)
- NOTCH2 (notch receptor 2)
- OSR1 (odd-skipped related transcription factor 1)
- PAX2 (paired box 2)
- PKD2 (polycystin 2, transient receptor potential cation channel)
- PKHD1 (PKHD1 ciliary IPT domain containing fibrocystin/polyductin)
- POLB (DNA polymerase beta)
- POU3F3 (POU class 3 homeobox 3)
- RET (ret proto-oncogene)
- RRM2B (ribonucleotide reductase regulatory TP53 inducible subunit M2B)
- TFAP2B (transcription factor AP-2 beta)
- TRPV5 (transient receptor potential cation channel subfamily V member 5)

Gene set: increased kidney apoptosis
increase in the number of cells of the kidney undergoing programmed cell death (Mammalian Phenotype Ontology, MP_0011368)
Link: http://www.informatics.jax.org/searches/Phat.cgi?id=MP:0011368
